Relations of Homo sapiens DOT1L in MSigDB transcription factor motif sets, through Pathway Commons

DOT1L has its expression controlled by AHR; HIF1A.